Organism: Homo sapiens
Source: DisGeNET, all sources
Class: Disease or Syndrome

Score 0.1 to 0.3 (81):
- PKHD1 (PKHD1 ciliary IPT domain containing fibrocystin/polyductin)
- AKT1 (AKT serine/threonine kinase 1)
- RERE (arginine-glutamic acid dipeptide repeats)
- BBS4 (Bardet-Biedl syndrome 4)
- BLK (BLK proto-oncogene, Src family tyrosine kinase)
- BUB1B (BUB1 mitotic checkpoint serine/threonine kinase B)
- CEL (carboxyl ester lipase)
- COL4A1 (collagen type IV alpha 1 chain)
- DHCR7 (7-dehydrocholesterol reductase)
- GPC4 (glypican 4)
- FLNB (filamin B)
- GABRD (gamma-aminobutyric acid type A receptor subunit delta)
- GCK (glucokinase)
- GPC3 (glypican 3)
- GLI3 (GLI family zinc finger 3)
- HNF4A (hepatocyte nuclear factor 4 alpha)
- HSD17B4 (hydroxysteroid 17-beta dehydrogenase 4)
- IFNG (interferon gamma)
- INS (insulin)
- PDX1 (pancreatic and duodenal homeobox 1)
- KCNJ11 (potassium inwardly rectifying channel subfamily J member 11)
- LRP5 (LDL receptor related protein 5)
- MSH3 (mutS homolog 3)
- NEUROD1 (neuronal differentiation 1)
- NOTCH2 (notch receptor 2)
- PAX4 (paired box 4)
- PEX1 (peroxisomal biogenesis factor 1)
- PEX6 (peroxisomal biogenesis factor 6)
- PEX10 (peroxisomal biogenesis factor 10)
- PEX13 (peroxisomal biogenesis factor 13)
- PMM2 (phosphomannomutase 2)
- PRKCSH (PRKCSH beta subunit of glucosidase II)
- PTEN (phosphatase and tensin homolog)
- RAD51C (RAD51 paralog C)
- SKI (SKI proto-oncogene)
- SNRPB (small nuclear ribonucleoprotein polypeptides B and B1)
- ABCC8 (ATP binding cassette subfamily C member 8)
- HNF1A (HNF1 homeobox A)
- HNF1B (HNF1 homeobox B)
- TFAP2A (transcription factor AP-2 alpha)
- TSC1 (TSC complex subunit 1)
- TSC2 (TSC complex subunit 2)
- ZNF148 (zinc finger protein 148)
- MKKS (MKKS centrosomal shuttling protein)
- NRIP1 (nuclear receptor interacting protein 1)
- TRRAP (transformation/transcription domain associated protein)
- KLF11 (KLF transcription factor 11)
- KCNAB2 (potassium voltage-gated channel subfamily A regulatory beta subunit 2)
- IFT140 (intraflagellar transport 140)
- SDCCAG8 (SHH signaling and ciliogenesis regulator SDCCAG8)
- PUF60 (poly(U) binding splicing factor 60)
- MAPKBP1 (mitogen-activated protein kinase binding protein 1)
- RPGRIP1L (RPGRIP1 like)
- SETBP1 (SET binding protein 1)
- APPL1 (adaptor protein, phosphotyrosine interacting with PH domain and leucine zipper 1)
- COQ2 (coenzyme Q2, polyprenyltransferase)
- SEC61A1 (SEC61 translocon subunit alpha 1)
- TMEM216 (transmembrane protein 216)
- PIGT (phosphatidylinositol glycan anchor biosynthesis class T)
- LZTFL1 (leucine zipper transcription factor like 1)
- RMND1 (required for meiotic nuclear division 1 homolog)
- DYNC2I1 (dynein 2 intermediate chain 1)
- CEP55 (centrosomal protein 55)
- PDSS2 (decaprenyl diphosphate synthase subunit 2)
- WDR35 (WD repeat domain 35)
- CC2D2A (coiled-coil and C2 domain containing 2A)
- IFT80 (intraflagellar transport 80)
- PRDM16 (PR/SET domain 16)
- TMEM237 (transmembrane protein 237)
- ALG8 (ALG8 alpha-1,3-glucosyltransferase)
- CDC73 (cell division cycle 73)
- TMEM231 (transmembrane protein 231)
- DYNC2H1 (dynein cytoplasmic 2 heavy chain 1)
- BBS10 (Bardet-Biedl syndrome 10)
- CEP290 (centrosomal protein 290)
- B9D2 (B9 domain containing 2)
- CLPB (ClpB family mitochondrial disaggregase)
- DYNC2I2 (dynein 2 intermediate chain 2)
- CEP120 (centrosomal protein 120)
- FLCN (folliculin)
- RNU4ATAC (RNA, U4atac small nuclear)

Score below 0.1, mostly text-mined (19):
- PKD1 (polycystin 1, transient receptor potential channel interacting)
- PRKD1 (protein kinase D1)
- ANO1 (anoctamin 1)
- EGFR (epidermal growth factor receptor)
- EPO (erythropoietin)
- FKBP1A (FKBP prolyl isomerase 1A)
- P2RX7 (purinergic receptor P2X 7)
- PAEP (progestagen associated endometrial protein)
- PAX2 (paired box 2)
- PIGR (polymeric immunoglobulin receptor)
- PKD2 (polycystin 2, transient receptor potential cation channel)
- PREP (prolyl endopeptidase)
- SCT (secretin)
- SELE (selectin E)
- SPARC (secreted protein acidic and cysteine rich)
- TIMP2 (TIMP metallopeptidase inhibitor 2)
- POSTN (periostin)
- PTPN22 (protein tyrosine phosphatase non-receptor type 22)
- SMYD2 (SET and MYND domain containing 2)

Disease: Simple renal cyst
UMLS: C0268800
